diaphragm disease
Homo sapiens, DISEASES (Jensen lab), knowledge channel; confidence from 1 to 5

A muscular disease that is located in the diaphragm.

Identifier: DOID:10481
Parent terms: is a muscular disease
Child terms with annotated genes: Diaphragmatic Hernia (3)

Genes annotated directly (2):
- GATA4 (GATA binding protein 4): confidence 5, MedlinePlus
- ZFPM2 (zinc finger protein, FOG family member 2): confidence 5, MedlinePlus

Further genes annotated to more specific terms (1):
LRP2
